Organism: Homo sapiens
Source: ChEA3, GTEx co-expression library
Content: the 300 genes whose expression follows the factor's most closely across GTEx samples

Co-expressed genes (300):
TNS2, PEAR1, TIMP3, SH3D19, SERPING1, RBMS3, RHBDF1, KLF9, LIFR, ZBTB8A, PARD3B, RAI2, UTRN, TSC22D3, FBXL3, NR2F2, PDGFRB, CAVIN1, DENND6A, PODN, ADAMTS9-AS2, CASKIN2, SORBS3, FGD5, EPS8,
TACC1, RAMP2-AS1, LHFPL6, MYO1C, PLXND1, RAMP2, CRTAP, REM1, EBF1, PLEKHH2, KANSL1L, MEOX2, CHRDL1, HSPG2, TBC1D2B, GJA4, TMEM109, CRTC3, TCF7L1, PLSCR4, ABCA6, VIT, EIPR1, CYP4B1, TBX2-AS1,
AHNAK, TCF7L2, PTPN12, IGFBP6, MOCS1, PHLDB1, TBX2, TTC28, DIO3OS, ARHGAP6, GSN, ADCY4, NPHP3, SETMAR, AASS, SUN2, FIGN, RNASE4, RBMS2, SETBP1, NR2F2-AS1, FBXL7, APOL3, USP53, NEURL1B,
MXRA8, ANGPT4, TSPAN4, ARPC5L, NACC1, SLC12A4, ATF7, C1S, TIE1, SEMA4C, SLC66A3, MMRN2, SESTD1, LETR1, CLEC14A, TGFBR3, ADCY3, UACA, CYBRD1, MFAP5, THSD7A, RASAL2, TMEM200B, CALCOCO2, PLPP1,
LINC00028, HIF3A, NEDD9, TLDC2, ABCA9, ZBTB16, PIK3R1, CINP, ARHGEF10, PTPRG, LEPROT, STARD8, PRKAA1, ARHGAP42, CALHM2, GPC3, EBF2, LINC00924, MAMDC2, APBB2, CD81, TJP1, WTIP, FAM162B, ARNT,
RRAS, AMOTL2, FIBP, TPI1, ESAM, SENP7, ECE1, ARHGAP29, TIMP2, AFAP1L1, HDAC7, EVC2, KLF7, DIPK2B, OSBPL5, EBF3, AOC3, SAMHD1, ZFAND5, ZFHX3, RERG, EHD2, MLST8, TGFBR2, SPRY2,
PTPRS, PTPRB, DNAJC5, NID1, GULP1, PAFAH1B3, HGSNAT, OSBPL9, SNX33, PKM, TXNL4A, GATA2, ZKSCAN8, CCDC50, FARSA, FAXDC2, OTUB1, LINC02242, GGT5, PML, PPP2CA, LINC02202, EGFL8, STARD13, LTBP4,
LGI4, PDGFRL, DDAH2, NOTCH3, SMAD4, GET3, TBC1D31, KCTD12, SMARCE1, CD99, TMEM204, ECSCR, ADIRF, TINAGL1, LAMA2, BCAM, GARRE1, USHBP1, ARHGEF17, FER, ATP6V1D, CAV2, FIBIN, HPRT1, LDLRAD2,
HIPK3, SMCO3, EDNRA, GALNT15, TNS1, PDZRN4, ARV1, CDH5, SBSPON, ACOT8, KANK2, ISLR, PHLDA3, ITGA6, SYDE1, UBE2Q2P1, GATAD1, EVA1C, SPATA2, LRP6, GSK3B, WSB1, FLNB, RNF217, LINC01139,
SLC4A1AP, OSR2, PPME1, HID1-AS1, LRRC32, HOXD3, HSPA12B, CLK1, JAG1, CNTLN, PFDN6, AHR, ATOH8, PIK3CA, MICA, NFIB, LCMT1, OLA1, FCHO2, SNX9, PTRHD1, ADAMTS10, KANK3, SCN7A, ZNF280D,
TAMALIN, CASP12, ROCK1, GRK5, MAP3K6, CYYR1, LAGE3, ACVRL1, SLIT3, TEK, VWF, FADS3, KLF15, MARVELD1, GPI, ZNF354B, PMP22, NOTCH4, ADH1B, JPT1, MRPL28, FOXO1, ACADL, LAMB2, MATN3,
ABCA10, FMNL3, INF2, LAMA5, EGFL7, CFD, IL17B, PAPLN, LAMA3, PAK1, CAB39L, CALCRL, KDR, CD34, FOXO3, PLEKHG2, COL4A2, CTNNA1, CLIC4, RABIF, AAGAB, UGGT2, CDH6, NOSTRIN, RMI1

Transcription factor: SOX13 (SRY-box transcription factor 13)
